adrenomedullin receptor activity (GO:0001605)
Homo sapiens, miEAA, GO Annotations indirect mature

microRNAs (1):
- hsa-miR-124-3p
